Set: Cysteine and methionine catabolism
Species: Homo sapiens
Database: Harmonizome dataset WikiPathways Pathways 2024
Link: https://www.wikipathways.org/pathways/WP4504.html
Set type: pathway
Association: protein-pathway associations from curated pathways
Measurement: association by literature curation

Genes (16):
- MTR (5-methyltetrahydrofolate-homocysteine methyltransferase)
- GSS (glutathione synthetase)
- GOT1 (glutamic-oxaloacetic transaminase 1)
- SUOX (sulfite oxidase)
- CBS (cystathionine beta-synthase)
- CSAD (cysteine sulfinic acid decarboxylase)
- MAT1A (methionine adenosyltransferase 1A)
- MPST (mercaptopyruvate sulfurtransferase)
- GCLC (glutamate-cysteine ligase catalytic subunit)
- SQOR (sulfide quinone oxidoreductase)
- BHMT (betaine--homocysteine S-methyltransferase)
- LOC102724560 (cystathionine beta-synthase like)
- CDO1 (cysteine dioxygenase type 1)
- AHCY (adenosylhomocysteinase)
- ETHE1 (ETHE1 persulfide dioxygenase)
- CTH (cystathionine gamma-lyase)
